Organism: Homo sapiens
Source: DGIdb

Targets (7):
- BAZ2B (bromodomain adjacent to zinc finger domain 2B): DTC
- CREBBP (CREB binding lysine acetyltransferase): DTC
- CYP3A4 (cytochrome P450 family 3 subfamily A member 4): DTC
- FEN1 (flap structure-specific endonuclease 1): DTC
- HPGD (15-hydroxyprostaglandin dehydrogenase): DTC
- MAPT (microtubule associated protein tau): DTC
- TRPV5 (transient receptor potential cation channel subfamily V member 5): inhibitor; GuideToPharmacology

Compound: OXOGLAUCINE
